Organism: Homo sapiens
Source: Harmonizome dataset HMDB Metabolites of Enzymes
Set type: metabolite
Association: protein-metabolite associations by manual literature curation
Measurement: association by literature curation

Genes (34):
APOA1, APOA4, APOA5, APOB, APOC3, APOE, CD36, CEL, CES1, CETP, CPT1A, CPT1B, CPT2, DGAT1, DGAT2, LIPA, LIPC, LIPE, LIPF, LIPG, LPL, MGLL, MOGAT1, MOGAT2, MOGAT3,
MTTP, P4HB, PLB1, PNLIP, PNLIPRP1, PNLIPRP2, PNPLA3, PNPLA4, SLC27A1

Gene list: TG(24:0/18:3(9Z,12Z,15Z)/20:4(5Z,8Z,11Z,14Z))
Link: http://www.hmdb.ca/metabolites/HMDB47570
